Organism: Mus musculus
Source: Gene Ontology annotations
Aspect: biological process
Evidence codes: EXP inferred from experiment; IBA biological aspect of ancestor; IDA direct assay; IEA electronic annotation; IMP mutant phenotype; ISO sequence orthology

Genes annotated directly (4):
- Btbd8 (BTB domain containing 8): involved in, EXP (occurs in cerebral cortex) PMID:29262337; IDA (occurs in cerebral cortex) PMID:29262337; IMP (occurs in cerebral cortex) PMID:29262337
- Ap1g1 (adaptor protein complex AP-1, gamma 1 subunit): involved in, ISO; IEA
- Ap3d1 (adaptor-related protein complex 3, delta 1 subunit): involved in, IDA (occurs in brain) PMID:11588176; IMP (occurs in brain) PMID:11588176; IBA; ISO; 1 more
- Ap1s2 (adaptor-related protein complex 1, sigma 2 subunit): involved in, IDA (occurs in hippocampal formation) PMID:20203623; IMP (occurs in hippocampal formation) PMID:20203623

GO term: synaptic vesicle budding from endosome
Budding of synaptic vesicles during the formation of constitutive recycling vesicles from early endosomes.
Identifier: GO:0016182
Synonyms: synaptic vesicle budding involved in synaptic vesicle exocytosis
Parent terms: is a intracellular transport; is a synaptic vesicle budding; is a vesicle-mediated transport in synapse; part of synaptic vesicle recycling via endosome
